microRNA set: lateral sprouting involved in mammary gland duct morphogenesis (GO:0060599)
Species: Mus musculus
Database: miEAA, GO Annotations indirect mature

microRNAs (5):
- mmu-miR-1192
- mmu-miR-146a-5p
- mmu-miR-26a-5p
- mmu-miR-495-3p
- mmu-miR-503-5p
